Organism: Sus scrofa
Source: Gene Ontology annotations
Aspect: biological process
Evidence codes: IEA electronic annotation

Genes annotated directly (2):
- FIS1 (fission, mitochondrial 1): involved in, IEA
- TSPO (translocator protein): involved in, IEA

Further genes annotated to more specific terms (15):
ACTN3, ATP5IF1, CBFA2T3, FBP1, FLCN, HDAC4, NCOR1, NUPR1, PARP1, PFKFB1, PPARA, PPP2CA, SIRT6, TIGAR, TRIM63

GO term: negative regulation of ATP metabolic process
Any process that stops, prevents or reduces the frequency, rate or extent of ATP metabolic process.
Identifier: GO:1903579
Synonyms: down regulation of ATP metabolic process; down regulation of ATP metabolism; down-regulation of ATP metabolic process; down-regulation of ATP metabolism; downregulation of ATP metabolic process; downregulation of ATP metabolism
Parent terms: is a negative regulation of purine nucleotide metabolic process; is a regulation of ATP metabolic process
Regulates: negatively regulates ATP metabolic process
Child terms with annotated genes: negative regulation of glycolytic process (13); negative regulation of ATP biosynthetic process (2)
